Organism: Xenopus tropicalis
Source: Gene Ontology annotations
Aspect: biological process
Evidence codes: IBA biological aspect of ancestor; IEA electronic annotation; ISS sequence or structural similarity

Genes annotated directly (3):
- ctnna2 (catenin alpha 2): acts upstream of or within, ISS
- notch3 (notch 3): acts upstream of or within, IEA
- spast (spastin): acts upstream of or within, IEA

Genes annotated directly: involved in, IBA (24):
plppr4, dchs2, spg11, aplp1, slitrk6, map1s, isl2, map1a, ryk, cdk5, map1b, dock7, slitrk2, zdhhc17, celsr2, ntng1, actg1, slitrk5, slitrk1, app, aplp2, slitrk4, ntng2, slitrk3

Further genes annotated to more specific terms (116):
- ankrd16 (ankyrin repeat domain 16)
- ankrd55 (ankyrin repeat domain 55)
- arhgef25 (Rho guanine nucleotide exchange factor 25)
- ark2c (arkadia (RNF111) C-terminal like ring finger ubiquitin ligase 2C)
- boc (BOC cell adhesion associated, oncogene regulated)
- bsg (basigin (Ok blood group))
- cdk5r1 (cyclin-dependent kinase 5, regulatory subunit 1 (p35))
- cdk5r2 (cyclin-dependent kinase 5, regulatory subunit 2 (p39))
- chl1 (cell adhesion molecule L1-like)
- chn1 (chimerin 1)
- cntn1 (contactin 1)
- cntn2 (contactin 2)
- cntn4 (contactin 4)
- cntn5 (contactin 5)
- cyfip1 (cytoplasmic FMR1 interacting protein 1)
- cyfip2 (cytoplasmic FMR1 interacting protein 2)
- dag1 (dystroglycan 1)
- dcc (DCC netrin 1 receptor)
- dclk1 (doublecortin like kinase 1)
- draxin (dorsal inhibitory axon guidance protein)
- dscaml1 (Down syndrome cell adhesion molecule like 1)
- efna1 (ephrin A1)
- efna2 (ephrin A2)
- efna3 (ephrin A3)
- efna4 (ephrin A4)
- efna5 (ephrin A5)
- efnb1 (ephrin B1)
- efnb2 (ephrin B2)
- efnb3 (ephrin B3)
- enah (ENAH, actin regulator)
- epha2 (EPH receptor A2)
- epha3 (EPH receptor A3)
- epha4 (EPH receptor A4)
- epha5 (EPH receptor A5)
- epha6 (EPH receptor A6)
- epha7 (EPH receptor A7)
- epha8 (EPH receptor A8)
- ephb1 (EPH receptor B1)
- ephb2 (EPH receptor B2)
- ephb3 (EPH receptor B3)
- ephb4 (EPH receptor B4)
- evl (Enah/Vasp-like)
- foxb1 (forkhead box B1)
- kifbp (kinesin family binding protein)
- l1cam (L1 cell adhesion molecule)
- lama1 (laminin subunit alpha 1)
- lama3 (laminin subunit alpha 3)
- lama5 (laminin subunit alpha 5)
- lamb1 (laminin subunit beta 1)
- lamb3 (laminin subunit beta 3)
- lamb4 (laminin subunit beta 4)
- lamc2 (laminin subunit gamma 2)
- LOC100488704
- LOC100494394 (netrin-4)
- LOC100494929 (ephrin type-A receptor 3)
- LOC100498128 (cyclin-dependent kinase 5 activator 1)
- LOC108645842
- mycbp2 (MYC binding protein 2, E3 ubiquitin protein ligase)
- myo10.2 (myosin 10, gene 2)
- myot (myotilin)
- neo1 (neogenin 1)
- nexn (nexilin F-actin binding protein)
- nfasc (neurofascin)
- notch1 (notch 1 receptor)
- nptn (neuroplastin)
- nptx1 (neuronal pentraxin 1)
- nrcam (neuronal cell adhesion molecule)
- nrp1 (neuropilin 1)
- nrp2 (neuropilin 2)
- ntn1 (netrin 1)
- ntn4 (netrin 4)
- pak1 (p21 protein (Cdc42/Rac)-activated kinase 1)
- plxna4 (plexin A4)
- ptpro (protein tyrosine phosphatase, receptor type O)
- qars1 (glutaminyl-tRNA synthetase 1)
- rac3 (Rac family small GTPase 3)
- robo1 (roundabout guidance receptor 1)
- sdk2 (sidekick cell adhesion molecule 2)
- sema3a (semaphorin 3A)
- sema3b (semaphorin 3B)
- sema3c (semaphorin 3C)
- sema3d (semaphorin 3D)
- sema3e (semaphorin 3E)
- sema3f (semaphorin 3F)
- sema3fl (semaphorin 3F like)
- sema4a (sema domain, immunoglobulin domain (Ig), transmembrane domain (TM) and short cytoplasmic domain, (semaphorin) 4A)
- sema4b (semaphorin 4B)
- sema4c (semaphorin 4C)
- sema4d (semaphorin 4D)
- sema5b (semaphorin 5B)
- sema6a (semaphorin 6A)
- sema6b (sema domain, transmembrane domain (TM), and cytoplasmic domain, (semaphorin) 6B)
- sema6c (semaphorin 6C)
- sema6d (semaphorin 6D)
- sema7a (semaphorin 7A (John Milton Hagen blood group))
- slit1 (slit guidance ligand 1)
- slit2 (slit guidance ligand 2)
- slit3 (slit guidance ligand 3)
- smo (smoothened, frizzled class receptor)
- sptbn4 (spectrin, beta, non-erythrocytic 4)
- ssna1 (Sjogren syndrome nuclear autoantigen 1)
- stk35 (serine/threonine kinase 35)
- tenm1 (teneurin transmembrane protein 1)
- tenm2 (teneurin transmembrane protein 2)
- tenm3 (teneurin transmembrane protein 3)
- tenm4 (teneurin transmembrane protein 4)
- ulk1 (unc-51 like autophagy activating kinase 1)
- ulk2 (unc-51 like autophagy activating kinase 2)
- unc5a (unc-5 netrin receptor A)
- unc5b (unc-5 netrin receptor B)
- unc5c (unc-5 netrin receptor C)
- unc5d (unc-5 netrin receptor D)
- usp33 (ubiquitin specific peptidase 33)
- vasp (vasodilator stimulated phosphoprotein)
- XB22169588 (receptor-type tyrosine-protein phosphatase V-like)
- XB5969698 (provisional ortholog of laminin subunit beta 4)

GO term: axonogenesis
De novo generation of a long process of a neuron, including the terminal branched region. Refers to the morphogenesis or creation of shape or form of the developing axon, which carries efferent (outgoing) action potentials from the cell body towards target cells.
Identifier: GO:0007409
Synonyms: axon morphogenesis; neuron long process generation
Parent terms: is a neuron projection morphogenesis; part of cell morphogenesis involved in neuron differentiation; part of axon development
Child terms with annotated genes: axon guidance (106); axon target recognition (1); central nervous system neuron axonogenesis (3); axon extension (7); axonogenesis involved in innervation (1)
